Organism: Homo sapiens
Source: PathWhiz, Enrichment Map gene sets

Genes (10):
aldo-1 C01B4.6 enol-1 fdgt-1 gpd-3 gpi-1 hxk-1 pfk-1.1 pyk-1 tpi-1

Pathway: Glycolysis
Identifier: PW088465
